GOBP_STRIATED_MUSCLE_ADAPTATION
Homo sapiens, MSigDB 2026.2.Hs, GO biological process

striated muscle adaptation

Exact source: GO:0014888

Members (42):
- BMP10 (bone morphogenetic protein 10)
- KLF15 (KLF transcription factor 15)
- ASB2 (ankyrin repeat and SOCS box containing 2)
- MYMK (myomaker, myoblast fusion factor)
- INPP5F (inositol polyphosphate-5-phosphatase F)
- APLNR (apelin receptor)
- PPARG (peroxisome proliferator activated receptor gamma)
- TCAP (titin-cap)
- MYOZ3 (myozenin 3)
- MIR25 (microRNA 25)
- MYOG (myogenin)
- CAMTA2 (calmodulin binding transcription activator 2)
- ATP2B4 (ATPase plasma membrane Ca2+ transporting 4)
- TRPC3 (transient receptor potential cation channel subfamily C member 3)
- MIR499A (microRNA 499a)
- MLIP (muscular LMNA interacting protein)
- MIR34C (microRNA 34c)
- HDAC4 (histone deacetylase 4)
- GSN (gelsolin)
- FOXO1 (forkhead box O1)
- SMAD3 (SMAD family member 3)
- LMNA (lamin A/C)
- SMAD4 (SMAD family member 4)
- MYOC (myocilin)
- CAMK2B (calcium/calmodulin dependent protein kinase II beta)
- TRIM63 (tripartite motif containing 63)
- MIR17 (microRNA 17)
- MYOZ1 (myozenin 1)
- ACACB (acetyl-CoA carboxylase beta)
- MSTN (myostatin)
- CFLAR (CASP8 and FADD like apoptosis regulator)
- MIR34B (microRNA 34b)
- CAMK2G (calcium/calmodulin dependent protein kinase II gamma)
- MYOZ2 (myozenin 2)
- ERRFI1 (ERBB receptor feedback inhibitor 1)
- IGFBP5 (insulin like growth factor binding protein 5)
- MIR199A1 (microRNA 199a-1)
- MIR208A (microRNA 208a)
- MIR208B (microRNA 208b)
- MIR20A (microRNA 20a)
- MIR214 (microRNA 214)
- ACTN3 (actinin alpha 3)
